Organism: Homo sapiens
Source: Probes & Drugs

Targets (4):
- ALDH1A1 (aldehyde dehydrogenase 1 family member A1): biochemical pActivity 6.15
- F2 (coagulation factor II, thrombin): biochemical pActivity 4.3
- PSMD14 (proteasome 26S subunit, non-ATPase 14): biochemical pActivity 4.75
- SMN1 (survival of motor neuron 1, telomeric): biochemical pActivity 4.45

Compound: PD229093
